Organism: Mus musculus
Source: miEAA, GO Annotations indirect mature

microRNAs (2):
- mmu-miR-124-3p
- mmu-miR-297a-5p

microRNA set: negative regulation of growth hormone receptor signaling pathway (GO:0060400)
